SCLY
Homo sapiens, Harmonizome dataset Pathway Commons Protein-Protein Interactions

selenocysteine lyase. Selenocysteine lyase (SCLY; EC 4.4.1.16) catalyzes the pyridoxal 5-prime phosphate-dependent conversion of L-selenocysteine to L-alanine and elemental selenium (Mihara et al., 2000 [PubMed 10692412]).[supplied by OMIM, Mar 2008] (NCBI Entrez Gene Database, 51540)

Link: http://www.ncbi.nlm.nih.gov/gene/51540
Set type: interacting protein
Association: protein-protein associations from low-throughput or high-throughput protein-protein interaction data
Measurement: association by data aggregation

Genes (20):
- CKB (creatine kinase B)
- CNDP2 (carnosine dipeptidase 2)
- CREB3 (cAMP responsive element binding protein 3)
- CSE1L (chromosome segregation 1 like)
- EIF5 (eukaryotic translation initiation factor 5)
- FERMT2 (FERM domain containing kindlin 2)
- GNS (glucosamine (N-acetyl)-6-sulfatase)
- LNX2 (ligand of numb-protein X 2)
- MAX (MYC associated transcriptional regulator X)
- MYC (MYC proto-oncogene, bHLH transcription factor)
- NEDD8 (NEDD8 ubiquitin like modifier)
- NPEPPS (aminopeptidase puromycin sensitive)
- PAK2 (p21 (RAC1) activated kinase 2)
- SNRPD1 (small nuclear ribonucleoprotein D1 polypeptide)
- SUMO1 (small ubiquitin like modifier 1)
- TAF1 (TATA-box binding protein associated factor 1)
- TERF2IP (TERF2 interacting protein)
- UBC (ubiquitin C)
- UBFD1 (ubiquitin family domain containing 1)
- ZNF622 (zinc finger protein 622)
